Organism: Homo sapiens
Source: DSigDB
Evidence: text mining of abstracts

Genes named with it (70):
- CEACAM3 (CEA cell adhesion molecule 3): PMID 20441949, 22863598, 24967748, 21279241, 22726242
- BCL2 (BCL2 apoptosis regulator): PMID 20516079, 22932950, 21258408, 23311825, 22124045, 22093737
- IL13 (interleukin 13): PMID 21530272, 24574808, 24574808, 21613615, 24166976
- GCK (glucokinase): PMID 21291203, 22841397, 19560332, 20655901, 23010431
- H2AC20 (H2A clustered histone 20): PMID 21871906, 20677905, 23718707, 20691578, 20688500
- HPD (4-hydroxyphenylpyruvate dioxygenase): PMID 21384482, 21802411, 21620791, 23305300, 22412018, 22845840
- OPTN (optineurin): PMID 20000731, 23435880, 22698922, 21775155, 20599176, 23347422
- CYCS (cytochrome c, somatic): PMID 22644144, 21486462, 20443544, 21823633, 24840043, 23657926
- KRT10 (keratin 10): PMID 22133519, 23219734, 22192339, 24840043, 21868384, 23157658
- TNF (tumor necrosis factor): PMID 20426746, 20504765, 20334467, 24749346, 24749346, 24976045
- SLC5A6 (solute carrier family 5 member 6): PMID 22927035, 22015582, 21570947, 22499243, 20962270, 20962270
- PRSS3 (serine protease 3): PMID 24161454, 22820536, 24354301, 23648945, 22644144, 19754663
- F3 (coagulation factor III, tissue factor): PMID 21118722, 20535631, 23497204, 20350615, 20580937, 22983091
- HSPD1 (heat shock protein family D (Hsp60) member 1): PMID 20580281, 20580281, 24582286, 24684412, 19962198, 20372808
- CLDN3 (claudin 3): PMID 21543771, 22623623, 22623623, 23595903, 24625359
- CDH2 (cadherin 2): PMID 22321830, 22321830, 24338363, 24184502, 24184502
- OCLN (occludin): PMID 19833191, 21170673, 23553632, 20357222, 23429425, 21122029
- TRAPPC9 (trafficking protein particle complex subunit 9): PMID 20544114, 20630041, 20561297, 20852851, 24256123, 24881539
- CSF2 (colony stimulating factor 2): PMID 24517223, 19627402, 19627402, 23806815, 23056220
- ACP2 (acid phosphatase 2, lysosomal): PMID 22872035, 20647393, 23374195, 24691126, 24948248
- TUBE1 (tubulin epsilon 1): PMID 21327409, 21106379, 21085103, 23595903, 20560583
- APRT (adenine phosphoribosyltransferase): PMID 22677315, 24269150, 21390227, 20869286, 23010431
- NHS (NHS actin remodeling regulator): PMID 22677315, 22024374, 23205776, 20678643, 23142496
- MAPK3 (mitogen-activated protein kinase 3): PMID 24338818, 20493910, 20493910, 23872876, 23216744
- CD53 (CD53 molecule): PMID 21605602, 24984965, 22662044, 21782821, 24852444, 21194729
- ERBB2 (erb-b2 receptor tyrosine kinase 2): PMID 21720632, 21807508, 24594352, 21958854, 23052157, 21237172
- DNTT (DNA nucleotidylexotransferase): PMID 20839414, 23069356, 19444386, 24384265, 20677905, 24082510
- MPO (myeloperoxidase): PMID 23424810, 20441949, 22100766, 21905961, 23598133, 20012837
- ATP8A2 (ATPase phospholipid transporting 8A2): PMID 23399564, 23729648, 24236729, 21651783, 21592965, 20561957
- PRDX2 (peroxiredoxin 2): PMID 22963850, 23836870, 24480125, 24480126, 22216173, 24890206
- APP (amyloid beta precursor protein): PMID 22178872, 24505022, 23543430, 23543430, 23543430, 19754663
- TNFAIP1 (TNF alpha induced protein 1): PMID 21669602, 24693714, 21669601, 22776523, 21496936, 23953955
- SLC7A1 (solute carrier family 7 member 1): PMID 21232642, 23669044, 24402333, 21502741, 21074230, 20513472
- TAF8 (TATA-box binding protein associated factor 8): PMID 21970570, 22224624, 21424520, 22543091, 25100015, 21123743
- IL6 (interleukin 6): PMID 23523386, 23523386, 23502767, 23185455, 23650073
- INS (insulin): PMID 24739082, 24849600, 21939661, 20306608, 21596550, 23424675
- SOD1 (superoxide dismutase 1): PMID 22446587, 21120858, 21219034, 23984950, 24849600, 22452324
- ISYNA1 (inositol-3-phosphate synthase 1): PMID 21309592, 21486462, 24119490, 23424675, 20686896, 22100619
- SLC25A16 (solute carrier family 25 member 16): PMID 22886273, 21314110, 24684235, 21954061, 22334778, 23877789
- DDR2 (discoidin domain receptor tyrosine kinase 2): PMID 23665620, 19369050, 23617702, 23219734, 22192339, 20691578
- SLC25A20 (solute carrier family 25 member 20): PMID 20596245, 24432663, 24082510, 23046946, 24632741
- MCCC2 (methylcrotonyl-CoA carboxylase subunit 2): PMID 22714277, 22277658, 23733600, 21030508, 21120858, 24699146
- HBB (hemoglobin subunit beta): PMID 22541824, 22541824, 23801920, 21800835, 22245770, 23772286
- TXN (thioredoxin): PMID 23428400, 22566209, 20695533, 22227598, 23749990, 23098296
- EGF (epidermal growth factor): PMID 21782821, 21258408, 24356704, 22444695, 24743373, 23429425
- TSC1 (TSC complex subunit 1): PMID 20632125, 21823633, 21935866, 23959090, 24184502
- FN1 (fibronectin 1): PMID 23498219, 22053965, 23311964, 21777442, 21777442, 23311471
- NGF (nerve growth factor): PMID 24513608, 24590506, 21756937, 21448996, 22573254, 20334467
- PANX1 (pannexin 1): PMID 24418849, 23033481, 23033481, 21907716, 21907716
- ATP1B1 (ATPase Na+/K+ transporting subunit beta 1): PMID 23836870, 22216173, 22216173, 23252521, 20738254, 20738254
- HSPA4 (heat shock protein family A (Hsp70) member 4): PMID 22116683, 21463962, 23629654, 19966308, 19962198
- F9 (coagulation factor IX): PMID 23598133, 24508546, 22144183, 20143401, 24296061, 23202336
- IL2 (interleukin 2): PMID 22410319, 22410319, 22192339, 20691578, 23454005, 23185455
- AURKB (aurora kinase B): PMID 24325068, 23305300, 20357977, 22100765, 20857367, 23489016
- SLC19A3 (solute carrier family 19 member 3): PMID 24166474, 20065143, 22777947, 23423671, 24957181, 24957181
- TP53 (tumor protein p53): PMID 23905690, 21964498, 23293969, 21406194, 23657926, 21418712
- BTD (biotinidase): PMID 22241090, 21696988, 20539236, 24108311, 24630269, 21896875
- ALB (albumin): PMID 24857498, 22416572, 22698922, 23577343, 21939661, 20441878
- GCG (glucagon): PMID 24684235, 23337344, 23337344, 21596550, 21704096, 24007195
- EGFR (epidermal growth factor receptor): PMID 22170409, 22822037, 21237172, 23349873, 23361281
- WDTC1 (WD and tetratricopeptide repeats 1): PMID 20565114, 24189073, 21592965, 20565071, 20230056, 22985389
- KRIT1 (KRIT1 ankyrin repeat containing): PMID 22661446, 22644144, 24866477, 20370918, 22732670
- LDHA (lactate dehydrogenase A): PMID 24048286, 23831679, 22097465, 23150667, 21507065, 20797387
- PC (pyruvate carboxylase): PMID 24812517, 24099927, 22616868, 23698000, 22120519, 24045196
- VEGFA (vascular endothelial growth factor A): PMID 20497492, 20545368, 21696757, 22809871, 20334467
- PTBP2 (polypyrimidine tract binding protein 2): PMID 22819822, 24275661, 22217517, 21148795, 19728080, 24998228
- EIF4A1 (eukaryotic translation initiation factor 4A1): PMID 21930783, 22395237, 22395237, 22395237, 22395237
- CASP3 (caspase 3): PMID 22932950, 20849809, 23185001, 24119490, 22573254, 22293345
- ASRGL1 (asparaginase and isoaspartyl peptidase 1): PMID 20005327, 25086890, 24856396, 24998228, 23212206
- CYREN (cell cycle regulator of NHEJ): PMID 20153672, 23722162, 22698922, 23423671, 21861284, 21176162

Compound: biotin
